Gene list: Single Seizure
Species: Homo sapiens
Database: Harmonizome dataset DisGeNET Gene-Disease Associations
Link: https://www.disgenet.org/browser/0/1/0/C0751110
Set type: disease
Association: gene-disease associations curated from genetic association studies
Measurement: genetic association by data aggregation from genome-wide association and other genetic association studies

Genes (102):
- ABAT (4-aminobutyrate aminotransferase)
- ABCB1 (ATP binding cassette subfamily B member 1)
- ABCC2 (ATP binding cassette subfamily C member 2)
- ACAT1 (acetyl-CoA acetyltransferase 1)
- ACHE (acetylcholinesterase (Yt blood group))
- ADCYAP1 (adenylate cyclase activating polypeptide 1)
- ADORA2A (adenosine A2a receptor)
- ADRA1B (adrenoceptor alpha 1B)
- AGT (angiotensinogen)
- ALAD (aminolevulinate dehydratase)
- ALPL (alkaline phosphatase, biomineralization associated)
- APEX1 (apurinic/apyrimidinic endodeoxyribonuclease 1)
- APOE (apolipoprotein E)
- ATP7A (ATPase copper transporting alpha)
- BCHE (butyrylcholinesterase)
- BDNF (brain derived neurotrophic factor)
- CAT (catalase)
- CCK (cholecystokinin)
- CDKL5 (cyclin dependent kinase like 5)
- CHAT (choline O-acetyltransferase)
- CHRM1 (cholinergic receptor muscarinic 1)
- CHRNA3 (cholinergic receptor nicotinic alpha 3 subunit)
- CHRNA4 (cholinergic receptor nicotinic alpha 4 subunit)
- CHRNA5 (cholinergic receptor nicotinic alpha 5 subunit)
- CHRNA7 (cholinergic receptor nicotinic alpha 7 subunit)
- CHRNB4 (cholinergic receptor nicotinic beta 4 subunit)
- CLU (clusterin)
- CNNM2 (cyclin and CBS domain divalent metal cation transport mediator 2)
- CNR1 (cannabinoid receptor 1)
- CRH (corticotropin releasing hormone)
- CYP11A1 (cytochrome P450 family 11 subfamily A member 1)
- DRD1 (dopamine receptor D1)
- DRD2 (dopamine receptor D2)
- DRD3 (dopamine receptor D3)
- FAAH (fatty acid amide hydrolase)
- FGF2 (fibroblast growth factor 2)
- FOS (Fos proto-oncogene, AP-1 transcription factor subunit)
- FOXG1 (forkhead box G1)
- GABRA5 (gamma-aminobutyric acid type A receptor subunit alpha5)
- GAD2 (glutamate decarboxylase 2)
- GAMT (guanidinoacetate N-methyltransferase)
- GHRL (ghrelin and obestatin prepropeptide)
- GNB3 (G protein subunit beta 3)
- GRIK1 (glutamate ionotropic receptor kainate type subunit 1)
- HCN1 (hyperpolarization activated cyclic nucleotide gated potassium channel 1)
- HTR1A (5-hydroxytryptamine receptor 1A)
- HTR1B (5-hydroxytryptamine receptor 1B)
- IDH2 (isocitrate dehydrogenase (NADP(+)) 2)
- IFNB1 (interferon beta 1)
- IL1B (interleukin 1 beta)
- IL6 (interleukin 6)
- IMPA1 (inositol monophosphatase 1)
- INS (insulin)
- KCNA2 (potassium voltage-gated channel subfamily A member 2)
- KCNJ11 (potassium inwardly rectifying channel subfamily J member 11)
- KCNQ2 (potassium voltage-gated channel subfamily Q member 2)
- LEP (leptin)
- LETM1 (leucine zipper and EF-hand containing transmembrane protein 1)
- MECP2 (methyl-CpG binding protein 2)
- MIB1 (MIB E3 ubiquitin protein ligase 1)
- MPDZ (multiple PDZ domain crumbs cell polarity complex component)
- MT3 (metallothionein 3)
- NGF (nerve growth factor)
- NGFR (nerve growth factor receptor)
- NOS1 (nitric oxide synthase 1)
- NOS2 (nitric oxide synthase 2)
- NPY (neuropeptide Y)
- NRP2 (neuropilin 2)
- OPRK1 (opioid receptor kappa 1)
- OPRM1 (opioid receptor mu 1)
- OXT (oxytocin/neurophysin I prepropeptide)
- PAM (peptidylglycine alpha-amidating monooxygenase)
- PDYN (prodynorphin)
- PIGM (phosphatidylinositol glycan anchor biosynthesis class M)
- PLPPR1 (phospholipid phosphatase related 1)
- PNKP (polynucleotide kinase 3'-phosphatase)
- POLG (DNA polymerase gamma, catalytic subunit)
- POMC (proopiomelanocortin)
- PRKCD (protein kinase C delta)
- PTGS2 (prostaglandin-endoperoxide synthase 2)
- PVALB (parvalbumin)
- RBFOX1 (RNA binding fox-1 homolog 1)
- REST (RE1 silencing transcription factor)
- SIGMAR1 (sigma receptor chaperone 1)
- SLC12A5 (solute carrier family 12 member 5)
- SLC17A7 (solute carrier family 17 member 7)
- SLC1A1 (solute carrier family 1 member 1)
- SLC2A1 (solute carrier family 2 member 1)
- SLC30A1 (solute carrier family 30 member 1)
- SLC6A1 (solute carrier family 6 member 1)
- SLC6A2 (solute carrier family 6 member 2)
- SLC8A1 (solute carrier family 8 member A1)
- SLC8A3 (solute carrier family 8 member A3)
- SOD2 (superoxide dismutase 2)
- SST (somatostatin)
- SSTR2 (somatostatin receptor 2)
- SYN2 (synapsin II)
- TBCD (tubulin folding cofactor D)
- TCF4 (transcription factor 4)
- TRH (thyrotropin releasing hormone)
- TSC1 (TSC complex subunit 1)
- TSC2 (TSC complex subunit 2)
